operant conditioning
Drosophila melanogaster, Gene Ontology annotations

Learning to anticipate future events on the basis of past experience with the consequences of one's own behavior.

Identifier: GO:0035106
Synonyms: instrumental conditioning
Parent terms: is a learning
Aspect: biological process
Evidence codes: IMP mutant phenotype

Genes annotated directly (2):
- S6kII (Ribosomal protein S6 kinase II): involved in, IMP PMID:15525759
- FoxP (Forkhead box P): involved in, IMP PMID:24964149
